# cellular response to tumor necrosis factor

Organism: Xenopus tropicalis
Source: Gene Ontology annotations
Aspect: biological process
Evidence codes: ISS sequence or structural similarity

Any process that results in a change in state or activity of a cell (in terms of movement, secretion, enzyme production, gene expression, etc.) as a result of a tumor necrosis factor stimulus.

Genes annotated directly (2):
- chuk (component of inhibitor of nuclear factor kappa B kinase complex): acts upstream of or within, ISS
- zfp36l2 (ZFP36 ring finger protein-like 2): acts upstream of or within, ISS

Further genes annotated to more specific terms (7):
- traf3 (TNF receptor associated factor 3)
- traf1 (TNF receptor associated factor 1)
- commd7 (COMM domain containing 7)
- ikbkb (inhibitor of kappa light polypeptide gene enhancer in B-cells, kinase beta)
- nsmaf (neutral sphingomyelinase activation associated factor)
- tnfrsf11a (tumor necrosis factor receptor superfamily member 11a)
- traf2 (TNF receptor associated factor 2)

Identifier: GO:0071356
Synonyms: cellular response to TNF
Parent terms: is a response to tumor necrosis factor; is a cellular response to cytokine stimulus
Child terms with annotated genes: tumor necrosis factor-mediated signaling pathway (8)
